microRNA set: regulation of proteolysis (GO:0030162)
Species: Mus musculus
Database: miEAA, GO Annotations indirect mature

microRNAs (20):
mmu-miR-126a-5p, mmu-miR-15a-5p, mmu-miR-17-5p, mmu-miR-1912-3p, mmu-miR-210-3p, mmu-miR-26a-5p, mmu-miR-301b-3p, mmu-miR-344d-3p, mmu-miR-344e-3p, mmu-miR-34b-5p, mmu-miR-374c-5p, mmu-miR-410-3p, mmu-miR-425-5p, mmu-miR-541-5p, mmu-miR-669a-3-3p, mmu-miR-669a-3p, mmu-miR-669o-3p, mmu-miR-7b-5p, mmu-miR-875-5p, mmu-miR-9-5p
